GO term: AP-1 adaptor complex
Species: Homo sapiens
Database: Gene Ontology annotations
Description: A heterotetrameric AP-type membrane coat adaptor complex that consists of beta1, gamma, mu1 and sigma1 subunits and links clathrin to the membrane surface of a vesicle; vesicles with AP-1-containing coats are normally found primarily in the trans-Golgi network. In at least humans, the AP-1 complex can be heterogeneric due to the existence of multiple subunit isoforms encoded by different genes (gamma1 and gamma2, mu1A and mu1B, and sigma1A, sigma1B and sigma1C).
Identifier: GO:0030121
Synonyms: HA1; HA1 clathrin adaptor
Parent terms: is a clathrin adaptor complex; part of clathrin coat of trans-Golgi network vesicle
Aspect: cellular component
Evidence codes: IBA biological aspect of ancestor; IDA direct assay; IEA electronic annotation; NAS non-traceable author statement; TAS traceable author statement

Genes annotated directly (13):
- AFTPH (aftiphilin): part of, IDA PMID:15758025; IBA
- AP1B1 (adaptor related protein complex 1 subunit beta 1): part of, NAS PMID:15377783; NAS PMID:27057418; IBA
- AP1G1 (adaptor related protein complex 1 subunit gamma 1): part of, NAS PMID:15377783; NAS PMID:27057418; IEA; IBA
- AP1G2 (adaptor related protein complex 1 subunit gamma 2): part of, TAS PMID:9733768; IEA; IBA
- AP1M1 (adaptor related protein complex 1 subunit mu 1): part of, NAS PMID:15377783; IBA
- AP1M2 (adaptor related protein complex 1 subunit mu 2): part of, NAS PMID:27057418; IBA
- AP1S1 (adaptor related protein complex 1 subunit sigma 1): part of, NAS PMID:15377783; NAS PMID:27057418; TAS PMID:9733768; IEA
- AP1S2 (adaptor related protein complex 1 subunit sigma 2): part of, NAS PMID:15377783; IEA
- AP1S3 (adaptor related protein complex 1 subunit sigma 3): part of, NAS PMID:15377783; IEA
- AP2B1 (adaptor related protein complex 2 subunit beta 1): part of, IBA
- CLBA1 (clathrin binding box of aftiphilin containing 1): part of, IBA
- SLC18A3 (solute carrier family 18 member A3): part of, IBA
- SYNRG (synergin gamma): part of, TAS PMID:10477754
